Relations of Homo sapiens MRPS21 in curated interaction databases, through Pathway Commons

MRPS21 interacts with ABT1 (BioGRID) [PMID 33961781]; APOBEC3D (BioGRID) [PMID 33961781]; ATAD3A (IntAct) [PMID 22453275]; AURKAIP1 (IntAct/BioGRID) [PMID 28514442, 29568061, 32737313, 33961781]; CAND1 (IntAct/BioGRID) [PMID 21145461]; CCDC59 (BioGRID) [PMID 33961781]; CCNF (BioGRID) [PMID 33729478, 36114006]; CDC14B (BioGRID) [PMID 27432908]; CFTR (IntAct) [PMID 36012204]; CHCHD1 (IntAct) [PMID 32737313]; CHMP4C (BioGRID) [PMID 31586073]; COX15 (IntAct/BioGRID) [PMID 29128334]; CUL3 (IntAct/BioGRID) [PMID 21145461]; DAP3 (IntAct) [PMID 32737313]; DUSP11 (BioGRID) [PMID 27432908]; EFTUD2 (BioGRID) [PMID 28515276]; ESR2 (IntAct) [PMID 21182203]; EXD2 (BioGRID) [PMID 32877691]; FASTKD5 (BioGRID) [PMID 32877691]; FZR1 (BioGRID) [PMID 33306668]; GADD45GIP1 (IntAct) [PMID 32737313]; GFM1 (IntAct/BioGRID) [PMID 32737313, 32877691]; GRB7 (IntAct/BioGRID) [PMID 31980649]; GRSF1 (BioGRID) [PMID 32877691]; H1-7 (BioGRID) [PMID 33961781].
MRPS21 interacts with HEXIM1 (BioGRID) [PMID 29845934]; HMGB1 (IntAct/BioGRID) [PMID 29721183]; HNF4A (BIND) [PMID 14988562]; HNRNPR (BioGRID) [PMID 22939629]; HNRNPU (BioGRID) [PMID 33961781]; HSCB (BioGRID) [PMID 33957083]; HSPD1 (IntAct/BioGRID) [PMID 29568061]; KIF14 (BioGRID) [PMID 31586073]; KIF23 (BioGRID) [PMID 31586073]; KLF15 (IntAct/BioGRID) [PMID 35140242]; LAMTOR2 (BioGRID) [PMID 22939629]; LARP7 (BioGRID) [PMID 29845934]; LDHD (IntAct/BioGRID) [PMID 26496610]; LRPPRC (BioGRID) [PMID 32877691]; LRRK2 (IntAct) [PMID 31046837]; MAFB (BioGRID) [PMID 31822558]; MAST1 (IntAct/BioGRID) [PMID 32707033]; MCAT (BioGRID) [PMID 33961781]; MDH2 (BioGRID) [PMID 32877691]; MEPCE (BioGRID) [PMID 29845934]; METTL15 (BioGRID) [PMID 32877691]; METTL17 (BioGRID) [PMID 32877691]; MGST3 (IntAct) [PMID 29568061]; MOV10 (BioGRID) [PMID 22658674, 22939629]; MRM1 (BioGRID) [PMID 29568061].
MRPS21 interacts with MRPL10 (IntAct) [PMID 32737313]; MRPL11 (IntAct) [PMID 32737313]; MRPL12 (IntAct) [PMID 32737313]; MRPL13 (IntAct) [PMID 32737313]; MRPL14 (IntAct) [PMID 32737313]; MRPL15 (IntAct) [PMID 32737313]; MRPL16 (IntAct) [PMID 32737313]; MRPL17 (IntAct) [PMID 32737313]; MRPL19 (IntAct) [PMID 32737313]; MRPL2 (IntAct/BioGRID) [PMID 32737313, 33961781]; MRPL20 (IntAct) [PMID 32737313]; MRPL21 (IntAct) [PMID 32737313]; MRPL23 (IntAct) [PMID 32737313]; MRPL24 (IntAct) [PMID 32737313]; MRPL27 (IntAct) [PMID 32737313]; MRPL28 (IntAct) [PMID 32737313]; MRPL3 (IntAct) [PMID 32737313]; MRPL30 (IntAct) [PMID 32737313]; MRPL32 (IntAct) [PMID 32737313]; MRPL33 (IntAct) [PMID 32737313]; MRPL34 (IntAct) [PMID 32737313]; MRPL35 (IntAct) [PMID 32737313]; MRPL36 (IntAct) [PMID 32737313]; MRPL37 (IntAct) [PMID 32737313]; MRPL38 (IntAct) [PMID 32737313].
MRPS21 interacts with MRPL39 (IntAct) [PMID 32737313]; MRPL4 (IntAct) [PMID 32737313]; MRPL40 (IntAct) [PMID 32737313]; MRPL41 (IntAct) [PMID 32737313]; MRPL42 (IntAct) [PMID 32737313]; MRPL43 (IntAct) [PMID 32737313]; MRPL44 (IntAct) [PMID 32737313]; MRPL45 (IntAct) [PMID 32737313]; MRPL46 (IntAct) [PMID 32737313]; MRPL47 (IntAct) [PMID 32737313]; MRPL48 (IntAct) [PMID 32737313]; MRPL49 (IntAct) [PMID 32737313]; MRPL50 (IntAct) [PMID 32737313]; MRPL51 (IntAct) [PMID 32737313]; MRPL53 (IntAct) [PMID 32737313]; MRPL54 (IntAct) [PMID 32737313]; MRPL55 (IntAct) [PMID 32737313]; MRPL57 (IntAct) [PMID 32737313]; MRPL58 (IntAct/BioGRID) [PMID 20186120, 32737313]; MRPL9 (IntAct) [PMID 32737313]; MRPS10 (IntAct) [PMID 32737313]; MRPS11 (IntAct/BioGRID) [PMID 28514442, 32737313, 33961781]; MRPS12 (IntAct) [PMID 32737313]; MRPS14 (IntAct) [PMID 32737313]; MRPS15 (IntAct/BioGRID) [PMID 28514442, 32737313, 33961781].
MRPS21 interacts with MRPS16 (IntAct) [PMID 32737313]; MRPS17 (IntAct/BioGRID) [PMID 32737313, 33961781]; MRPS18A (IntAct) [PMID 32737313]; MRPS18B (IntAct/BioGRID) [PMID 32737313, 33961781]; MRPS18C (IntAct/BioGRID) [PMID 32737313, 33961781]; MRPS2 (IntAct/BioGRID) [PMID 32737313, 33961781]; MRPS22 (IntAct) [PMID 32737313]; MRPS23 (IntAct/BioGRID) [PMID 32737313, 33961781]; MRPS24 (IntAct/BioGRID) [PMID 32737313, 33961781]; MRPS25 (IntAct/BioGRID) [PMID 32737313, 33961781]; MRPS26 (IntAct/BioGRID) [PMID 32737313, 33961781]; MRPS27 (IntAct/BioGRID) [PMID 28514442, 32737313, 33961781]; MRPS28 (IntAct) [PMID 32737313]; MRPS30 (IntAct) [PMID 32737313]; MRPS31 (IntAct/BioGRID) [PMID 26186194, 28514442, 32737313, 33961781]; MRPS33 (IntAct) [PMID 32737313]; MRPS34 (IntAct/BioGRID) [PMID 28514442, 32737313, 33961781]; MRPS35 (IntAct) [PMID 32737313]; MRPS5 (IntAct) [PMID 32737313]; MRPS6 (IntAct/BioGRID) [PMID 32737313, 33961781]; MRPS7 (IntAct) [PMID 32737313]; MRPS9 (IntAct/BioGRID) [PMID 22939629, 32737313, 33961781]; MTERF3 (BioGRID) [PMID 32877691]; MTIF2 (BioGRID) [PMID 32877691]; MTIF3 (BioGRID) [PMID 32877691].
MRPS21 interacts with MTRFR (BioGRID) [PMID 32877691]; MYC (BioGRID) [PMID 35013218]; MYCN (BioGRID) [PMID 35013218]; MYL12A (BioGRID) [PMID 22939629]; NDUFAF3 (BioGRID) [PMID 22939629]; NDUFS2 (BioGRID) [PMID 22939629]; NXF1 (BioGRID) [PMID 22658674]; OBSL1 (BioGRID) [PMID 31343991]; PADI4 (IntAct/BioGRID) [PMID 24981860]; PRKAA1 (BioGRID) [PMID 31900314]; PRKN (BioGRID) [PMID 35256949]; PRR3 (BioGRID) [PMID 33961781]; PTCD3 (IntAct) [PMID 32737313]; RBM42 (IntAct/BioGRID) [PMID 28514442]; RBMS2 (BioGRID) [PMID 33961781]; RECQL4 (BioGRID) [PMID 29229926]; RNF2 (BioGRID) [PMID 24457600]; RPL10 (BioGRID) [PMID 33961781]; RPL35 (BioGRID) [PMID 33961781]; RPL6 (IntAct/BioGRID) [PMID 26186194, 28514442]; RPLP2 (BioGRID) [PMID 26344197]; RPS21 (BioGRID) [PMID 22939629]; RPS9 (BioGRID) [PMID 33961781]; SHMT2 (BioGRID) [PMID 22658674]; SLIRP (BioGRID) [PMID 32877691].
MRPS21 interacts with SLX4 (IntAct) [PMID 19596235]; SNRNP70 (BioGRID) [PMID 29802200]; SQSTM1 (BioGRID) [PMID 33545068]; SRP14 (BioGRID) [PMID 33961781]; SRSF1 (BioGRID) [PMID 33961781]; SRSF3 (BioGRID) [PMID 33961781]; SRSF6 (BioGRID) [PMID 33961781]; TBRG4 (BioGRID) [PMID 32877691]; TCF7L2 (IntAct/BioGRID) [PMID 30833792]; TFAM (BioGRID) [PMID 32877691]; TRA2A (BioGRID) [PMID 26186194]; TRMT10B (IntAct/BioGRID) [PMID 26186194, 28514442, 33961781]; TRUB2 (BioGRID) [PMID 32877691]; TUBGCP3 (BioGRID) [PMID 23443559]; USP42 (IntAct/BioGRID) [PMID 19615732]; USP44 (IntAct/BioGRID) [PMID 19615732]; YBX1 (BioGRID) [PMID 33961781]; ZC3H3 (BioGRID) [PMID 26186194, 33961781]; ZNF460 (BioGRID) [PMID 33961781]; ZNF467 (BioGRID) [PMID 33961781]; ZRANB1 (BioGRID) [PMID 35944360].
MRPS21 is in a complex with AURKAIP1 (IntAct) [PMID 14681455, 25838379, 26789594, 27023846]; CHCHD1 (IntAct) [PMID 14681455, 25838379, 26789594, 27023846]; DAP3 (IntAct/CORUM) [PMID 14681386, 14681455, 25838379, 26789594, 27023846]; KGD4 (CORUM) [PMID 14681386]; LACTB (CORUM) [PMID 14681386]; MRPL1 (CORUM) [PMID 14681386]; MRPL10 (CORUM) [PMID 14681386]; MRPL11 (CORUM) [PMID 14681386]; MRPL12 (CORUM) [PMID 14681386]; MRPL13 (CORUM) [PMID 14681386]; MRPL14 (CORUM) [PMID 14681386]; MRPL15 (CORUM) [PMID 14681386]; MRPL16 (CORUM) [PMID 14681386]; MRPL17 (CORUM) [PMID 14681386]; MRPL18 (CORUM) [PMID 14681386]; MRPL19 (CORUM) [PMID 14681386]; MRPL2 (CORUM) [PMID 14681386]; MRPL20 (CORUM) [PMID 14681386]; MRPL21 (CORUM) [PMID 14681386]; MRPL22 (CORUM) [PMID 14681386]; MRPL23 (CORUM) [PMID 14681386]; MRPL24 (CORUM) [PMID 14681386]; MRPL27 (CORUM) [PMID 14681386]; MRPL28 (CORUM) [PMID 14681386]; MRPL3 (CORUM) [PMID 14681386].
MRPS21 is in a complex with MRPL30 (CORUM) [PMID 14681386]; MRPL32 (CORUM) [PMID 14681386]; MRPL33 (CORUM) [PMID 14681386]; MRPL34 (CORUM) [PMID 14681386]; MRPL35 (CORUM) [PMID 14681386]; MRPL36 (CORUM) [PMID 14681386]; MRPL37 (CORUM) [PMID 14681386]; MRPL38 (CORUM) [PMID 14681386]; MRPL39 (CORUM) [PMID 14681386]; MRPL4 (CORUM) [PMID 14681386]; MRPL40 (CORUM) [PMID 14681386]; MRPL41 (CORUM) [PMID 14681386]; MRPL42 (CORUM) [PMID 14681386]; MRPL43 (CORUM) [PMID 14681386]; MRPL44 (CORUM) [PMID 14681386]; MRPL45 (CORUM) [PMID 14681386]; MRPL46 (CORUM) [PMID 14681386]; MRPL47 (CORUM) [PMID 14681386]; MRPL48 (CORUM) [PMID 14681386]; MRPL49 (CORUM) [PMID 14681386]; MRPL50 (CORUM) [PMID 14681386]; MRPL51 (CORUM) [PMID 14681386]; MRPL52 (CORUM) [PMID 14681386]; MRPL53 (CORUM) [PMID 14681386]; MRPL54 (CORUM) [PMID 14681386].
MRPS21 is in a complex with MRPL55 (CORUM) [PMID 14681386]; MRPL9 (CORUM) [PMID 14681386]; MRPS10 (IntAct/CORUM) [PMID 14681386, 14681455, 25838379, 26789594, 27023846]; MRPS11 (IntAct/CORUM) [PMID 14681386, 14681455, 25838379, 26789594, 27023846]; MRPS12 (IntAct/CORUM) [PMID 14681386, 14681455, 25838379, 26789594, 27023846]; MRPS14 (IntAct/CORUM) [PMID 14681386, 14681455, 25838379, 26789594, 27023846]; MRPS15 (IntAct/CORUM) [PMID 14681386, 14681455, 25838379, 26789594, 27023846]; MRPS16 (IntAct/CORUM) [PMID 14681386, 14681455, 25838379, 26789594, 27023846]; MRPS17 (IntAct/CORUM) [PMID 14681386, 14681455, 25838379, 26789594, 27023846]; MRPS18A (CORUM) [PMID 14681386]; MRPS18B (IntAct/CORUM) [PMID 14681386, 14681455, 25838379, 26789594, 27023846]; MRPS18C (IntAct/CORUM) [PMID 14681386, 14681455, 25838379, 26789594, 27023846]; MRPS2 (IntAct/CORUM) [PMID 14681386, 14681455, 25838379, 26789594, 27023846]; MRPS22 (IntAct/CORUM) [PMID 14681386, 14681455, 25838379, 26789594, 27023846]; MRPS23 (IntAct/CORUM) [PMID 14681386, 14681455, 25838379, 26789594, 27023846]; MRPS24 (IntAct/CORUM) [PMID 14681386, 14681455, 25838379, 26789594, 27023846]; MRPS25 (IntAct/CORUM) [PMID 14681386, 14681455, 25838379, 26789594, 27023846]; MRPS26 (IntAct/CORUM) [PMID 14681386, 14681455, 25838379, 26789594, 27023846]; MRPS27 (IntAct/CORUM) [PMID 14681386, 14681455, 25838379, 26789594, 27023846]; MRPS28 (IntAct/CORUM) [PMID 14681386, 14681455, 25838379, 26789594, 27023846]; MRPS30 (CORUM) [PMID 14681386]; MRPS31 (IntAct/CORUM) [PMID 14681386, 14681455, 25838379, 26789594, 27023846]; MRPS33 (IntAct/CORUM) [PMID 14681386, 14681455, 25838379, 26789594, 27023846]; MRPS34 (IntAct/CORUM) [PMID 14681386, 14681455, 25838379, 26789594, 27023846]; MRPS35 (IntAct/CORUM) [PMID 14681386, 14681455, 25838379, 26789594, 27023846].
MRPS21 is in a complex with MRPS5 (IntAct/CORUM) [PMID 14681386, 14681455, 25838379, 26789594, 27023846]; MRPS6 (IntAct/CORUM) [PMID 14681386, 14681455, 25838379, 26789594, 27023846]; MRPS7 (IntAct/CORUM) [PMID 14681386, 14681455, 25838379, 26789594, 27023846]; MRPS9 (IntAct/CORUM) [PMID 14681386, 14681455, 25838379, 26789594, 27023846]; PTCD3 (IntAct) [PMID 14681455, 25838379, 26789594, 27023846].